Organism: Homo sapiens
Source: Probes & Drugs

Targets (5):
- LMNA (lamin A/C): biochemical pActivity 7.57
- NFO: biochemical pActivity 5.1
- GMNN (geminin DNA replication inhibitor): biochemical pActivity 7.45
- NPSR1 (neuropeptide S receptor 1): biochemical pActivity 6.9
- MTOR (mechanistic target of rapamycin kinase): cellular pActivity 7.63

Compound: Podophyllotoxin
